MP_SHORT_LIMBS
Mus musculus, MSigDB 2026.2.Mm, Mammalian Phenotype Ontology

reduced average length of the extremities

Exact source: MP:0000547

Members (112):
- Hspg2 (perlecan (heparan sulfate proteoglycan 2))
- Nubp2 (nucleotide binding protein 2)
- Cyp51 (cytochrome P450, family 51)
- Ripk4 (receptor-interacting serine-threonine kinase 4)
- Gdf5 (growth differentiation factor 5)
- Xylt1 (xylosyltransferase 1)
- Rspo2 (R-spondin 2)
- Irf6 (interferon regulatory factor 6)
- Gusb (glucuronidase, beta)
- Evx2 (even-skipped homeobox 2)
- Foxc1 (forkhead box C1)
- Trp63 (transformation related protein 63)
- Arsb (arylsulfatase B)
- Nog (noggin)
- Wdr11 (WD repeat domain 11)
- Nsdhl (NAD(P) dependent steroid dehydrogenase-like)
- Evc2 (EvC ciliary complex subunit 2)
- Kdm6b (KDM1 lysine (K)-specific demethylase 6B)
- Gnpat (glyceronephosphate O-acyltransferase)
- Cilk1 (ciliogenesis associated kinase 1)
- Prickle1 (prickle planar cell polarity protein 1)
- Lrp6 (low density lipoprotein receptor-related protein 6)
- Atf2 (activating transcription factor 2)
- Ihh (Indian hedgehog)
- Acp5 (acid phosphatase 5, tartrate resistant)
- Nos3 (nitric oxide synthase 3, endothelial cell)
- Runx2 (runt related transcription factor 2)
- Zeb1 (zinc finger E-box binding homeobox 1)
- Dll3 (delta like canonical Notch ligand 3)
- Slc35d1 (solute carrier family 35 (UDP-glucuronic acid/UDP-N-acetylgalactosamine dual transporter), member D1)
- Fos (Fos proto-oncogene, AP-1 transcription factor subunit)
- Recql4 (RecQ protein-like 4)
- Tnnt3 (troponin T3, skeletal, fast)
- Tnfrsf11a (tumor necrosis factor receptor superfamily, member 11a, NFKB activator)
- Csf1r (colony stimulating factor 1 receptor)
- Tcirg1 (T cell, immune regulator 1, ATPase, H+ transporting, lysosomal V0 protein A3)
- Prrx1 (paired related homeobox 1)
- Sc5d (sterol-C5-desaturase)
- Csgalnact1 (chondroitin sulfate N-acetylgalactosaminyltransferase 1)
- Wdr4 (WD repeat domain 4)
- Adamtsl2 (ADAMTS-like 2)
- Pax8 (paired box 8)
- Pbx4 (pre B cell leukemia homeobox 4)
- Sp8 (trans-acting transcription factor 8)
- Wnt7a (WNT family member 7A)
- Nppc (natriuretic peptide type C)
- Pcsk5 (proprotein convertase subtilisin/kexin type 5)
- Ppib (peptidylprolyl isomerase B)
- Comp (cartilage oligomeric matrix protein)
- Sfn (stratifin)
- Pds5b (PDS5 cohesin associated factor B)
- Npr2 (natriuretic peptide receptor 2)
- Flnb (filamin, beta)
- Thrb (thyroid hormone receptor beta)
- Col11a1 (collagen, type XI, alpha 1)
- Clcn7 (chloride channel, voltage-sensitive 7)
- Fgf9 (fibroblast growth factor 9)
- Ryk (receptor-like tyrosine kinase)
- Tshr (thyroid stimulating hormone receptor)
- Pkdcc (protein kinase domain containing, cytoplasmic)
- Csf1 (colony stimulating factor 1 (macrophage))
- Phex (phosphate regulating endopeptidase homolog, X-linked)
- Tbx3 (T-box 3)
- Ror2 (receptor tyrosine kinase-like orphan receptor 2)
- Gas1 (growth arrest specific 1)
- Hdac8 (histone deacetylase 8)
- Pitx1 (paired-like homeodomain transcription factor 1)
- Ddr2 (discoidin domain receptor family, member 2)
- Creb3l2 (cAMP responsive element binding protein 3-like 2)
- Chsy1 (chondroitin sulfate synthase 1)
- Pthlh (parathyroid hormone-like peptide)
- Bpnt2 (3'(2'), 5'-bisphosphate nucleotidase 2)
- Slc4a4 (solute carrier family 4 (anion exchanger), member 4)
- Cyp26b1 (cytochrome P450, family 26, subfamily b, polypeptide 1)
- Chst11 (carbohydrate sulfotransferase 11)
- Hoxd12 (homeobox D12)
- Donson (downstream neighbor of SON)
- Mia3 (MIA SH3 domain ER export factor 3)
- Thra (thyroid hormone receptor alpha)
- Gli3 (GLI-Kruppel family member GLI3)
- Matn3 (matrilin 3)
- Col2a1 (collagen, type II, alpha 1)
- Acan (aggrecan)
- Kdf1 (keratinocyte differentiation factor 1)
- Mmp14 (matrix metallopeptidase 14 (membrane-inserted))
- Il6st (interleukin 6 signal transducer)
- Chuk (conserved helix-loop-helix ubiquitous kinase)
- Col1a1 (collagen, type I, alpha 1)
- Twist1 (twist basic helix-loop-helix transcription factor 1)
- Satb2 (special AT-rich sequence binding protein 2)
- Tnni2 (troponin I, skeletal, fast 2)
- Wnt5a (WNT family member 5A)
- Trip11 (thyroid hormone receptor interactor 11)
- Prkar1a (protein kinase, cAMP dependent regulatory, type I, alpha)
- Vps25 (vacuolar protein sorting 25)
- Fgfr3 (fibroblast growth factor receptor 3)
- Ifitm5 (interferon induced transmembrane protein 5)
- Elovl4 (ELOVL fatty acid elongase 4)
- Evc (EvC ciliary complex subunit 1)
- Sumf1 (sulfatase modifying factor 1)
- Zbtb16 (zinc finger and BTB domain containing 16)
- Fmn1 (formin 1)
- Gli2 (GLI-Kruppel family member GLI2)
- Rgs10 (regulator of G-protein signalling 10)
- Cdkn1c (cyclin dependent kinase inhibitor 1C)
- Col27a1 (collagen, type XXVII, alpha 1)
- Tmem53 (transmembrane protein 53)
- Shh (sonic hedgehog signaling molecule)
- Ano6 (anoctamin 6)
- Pth1r (parathyroid hormone 1 receptor)
- Dyrk2 (dual-specificity tyrosine phosphorylation regulated kinase 2)
- Prkg2 (protein kinase, cGMP-dependent, type II)
